# decreased extensor digitorum longus weight

Organism: Mus musculus
Source: Mouse Genome Informatics, Mammalian Phenotype annotations of single-gene genotypes

reduction in the weight of the penniform muscle of the lateral front part of the leg responsible for extension of the toes and dorsiflexion of the ankle

Genes whose perturbation gives this phenotype (3):
- Ky (kyphoscoliosis peptidase): Ky<ky>/Ky<ky> PMID:7864091
- Nfatc3 (nuclear factor of activated T cells, cytoplasmic, calcineurin dependent 3): Nfatc3<tm1Glm>/Nfatc3<tm1Glm> PMID:11254352
- Selenon (selenoprotein N): Selenon<tm1.2Mred>/Selenon<tm1.2Mred> PMID:21858002

Identifier: MP:0009424
Synonyms: decreased EDL weight; reduced EDL weight; reduced extensor digitorum longus weight
Parent terms: is a abnormal extensor digitorum longus weight
